Set: SUZ12_H1-hESC_hg19_2
Species: Homo sapiens
Database: Harmonizome dataset ENCODE Transcription Factor Binding Site Profiles
Set type: transcription factor binding site profile
Association: gene-transcription factor binding site profile associations by binding of transcription factor near transcription start site of gene in cell line
Measurement: transcription factor DNA-binding by ChIP-seq

Genes (789):
EMX1, CDX2, HRK, OTX2, CNPY1, TBC1D1, ADGRA2, MINAR1, FFAR4, OTP, MSX2, HOXD4, KCNK4, ASMT, HOXA9, OTOP3, ALX1, LOC401463, GALR1, VASH1, FOXE1, GAD1, PCDH19, HMX2, AHNAK2,
EMX2, ALX4, SLITRK5, CHRDL2, PCDH7, RSPO1, MEIS3, NT5C1A, CYP1B1, PTGR3, NKX6-1, GRIK3, MIR219B, OTOP2, RASSF10, MIR4672, EFNA3, TMEM132E, FOXA2, HOXB5, MAPT, NKX2-5, HOXB4, GRM7, WNT3A,
LINC00473, SOX18, BMP3, BLVRB, MIR2682, LOC100190940, HOTTIP, FZD1, FEZF2, INHBB, LVRN, BARX1, MT1E, VGLL2, CD5, RASGRF1, TMEM176A, FOXE3, FOXG1, SHH, SVEP1, IYD, ESPN, DUOX2, FGD3,
KCNH3, HES2, HOXA10, HOTAIR, SLC32A1, HNF1B, FOXL1, SNX32, GDF6, KCNV1, FERD3L, MEOX2, LINC00304, RBM20, SV2C, CARS2, ST6GALNAC2, SSTR1, KLF14, WSCD1, HOXB8, ONECUT3, SLCO2A1, HOXD13, TPPP3,
LINC02914, GATA5, CYP27B1, OLIG3, MCIDAS, POU4F3, NWD2, PRDM8, HR, SCRT1, GAD2, AVP, GALR2, RSPO3, SLC30A4, HOXA13, NBPF15, EPOP, ACY3, RIN3, KCNQ5, DNAJC22, TRIM67, SLC26A10P, TNRC18,
LMTK3, ANO1, PLXNA4, HOXC13, ADAM1A, TWIST2, MIR4441, NPBWR1, GUCY2D, NRG2, ESX1, ADARB2-AS1, GPR150, HLX, CNIH3, SLITRK2, ATP12A, CRLF1, TAFA2, FAM43A, UAP1L1, VWA5B2, RGS9BP, HOXC10, FOXF2,
PIGZ, CDKN2A-AS1, GSX1, GHSR, PTPRU, PITX2, KANK4, USH1G, MT2A, PGR, DLX6, CALCA, GPR101, SOX1, IHH, LOC389332, MIR4734, RP1L1, HOTAIRM1, ONECUT1, HTRA1, SFTA3, DIO3, PRPH, SIGLEC5,
DPF3, SLC18A3, HOXD9, MESP1, TBX21, LBX1, AHNAK, CXCL16, MDGA1, IRX6, ZNF503, FOXL2NB, ADAP2, CST11, CYP24A1, PTGER2, CATSPERZ, ESRRG, HMX1, TRHDE, LHFPL3, PRAC2, CD7, FGF3, MCOLN3,
FLRT2, HOXA10-HOXA9, TRH, COL12A1, BARX2, TMOD1, ASCL1, KCNK10, INSM2, MSX1, PLK5, HOXC9, MIR196B, NKX2-4, HOXB13, LRRC71, DSC3, MIR4520-2, LINC00487, HOXB6, SIX1, STK3, GUCY1A1, PTGDR, MKX,
MT1DP, MAFA, PUSL1, PAX6, EPHB3, NGB, WNT7B, TBX3, BATF3, NTRK2, MT1H, GRID1, SP9, WNT10A, FOXD4, CIDEA, PCDH8, SOX21, GRIN2C, MAB21L1, NFIX, DCC, LOC100132891, CHRD, SIM2,
CYP11B1, CYP26B1, LINC02875, DLX5, RTN4RL1, GGTA1P, SHOX, MT1L, KCNJ5, ATOH1, DCHS2, BHLHE22, PTHLH, CACTIN-AS1, DMRT3, KRT85, ZNF503-AS2, SOWAHA, LOC440461, BSX, WDR74, GATA6, WNT11, DLX2, SLC6A3,
NCR3LG1, LOC100130992, HOXA11-AS, COL24A1, HOXA7, ANXA2R, ZNF583, DUSP9, SLC30A3, PPP1R3G, GSC2, NRGN, MIR124-3, SIM1, LAYN, WNT2, PRRT4, VWC2, ELMOD1, CCNO, PTH2, RASD1, HOXC11, GMPPA, DKK2,
OSR2, OLIG1, LRRC3B, WT1-AS, DBX1, HOXD10, NEUROG1, TBX20, GBX2, NKX2-8, OR2Z1, NPNT, LINC01551, MIR10B, EYA4, HOXC6, NTF3, FOXA1, TBX1, MIR9-2HG, PAX2, FGF4, CRYBA2, MIR219A2, FGF5,
ATP1A3, ANKRD63, MIR9-1, SLC6A5, FOXD1, LRRTM1, LCN1, ADRB3, EN2, NR2E1, MIR196A2, ANKRD19P, HRC, LINC00273, MIR9-2, ARHGAP6, PAX1, IRX3, ADRA1A, LRRN4, IRF4, ISLR2, TBR1, SAMD11, SPTBN4,
DUOXA2, VSTM2B, NKX2-1, ALX3, CDKN2A, NEUROD1, BMF, HOXC8, FOXP2, KLHL38, ATOH8, EN1, MLNR, PHOX2A, HOXB3, BCL2L11, APOC4, GP1BB, PRAC1, CHRM2, HBA1, NXPH1, SIX2, BMP6, COL9A2,
SPON1, C1QL1, C11orf87, ISL1, EBF1, KLHL29, NEUROD2, GSDMD, LEF1, PTGER4, EGR4, ZFYVE28, MSC, C11orf96, ACAP3, MIR1469, CBX8, NEUROG3, GSX2, TBXT, SMAD6, CALML5, ROBO3, PLXNC1, CRHBP,
MIR4520-1, GRIN1, POU4F1, THBD, HSF4, WT1, LBX2, HPSE2, NKX2-2, NFIC, CDK5R2, HOXB9, FREM3, KCND3, FOXB1, CELF4, COMP, HTRA4, BAHCC1, FLI1, CNTFR, MT1JP, POU3F2, GRM2, FEZF1,
MIR1247, RFPL2, MIR137, HMX3, LTK, IRX1, KIAA1217, TBC1D3F, PLXND1, ARHGAP20, ADRB1, C1QL2, FOXQ1, LHX6, SERPINA12, LOC648987, LOC146513, HOXB2, MNX1, FZD2, NPTX1, B4GALNT1, ONECUT2, PRDM16, ZIC4,
TMEM176B, LGR5, NKX2-3, ADCY8, IRX4, PGM5, SIX6, RAI1, LHX2, GPR88, RSPO2, HIC1, EOMES, GDNF, HOXB7, LONRF3, TTYH1, NKX2-6, TWIST1, CDKN2C, KLHL35, SLFN12L, PRLH, CYP26A1, LOC100130238,
ITPKA, VSIG2, CSMD3, TMEM132E-DT, CH25H, BMI1, HS3ST6, MIR3689C, SOX14, HELT, CYP26C1, KLF4, HOXC5, HOXA1, NPR3, OLIG2, FBXL14, WLS, HAR1B, HBD, SLC35D3, GATA4, HAR1A, HOXD8, GP5,
ZMYND15, HOXA6, TCF24, TNFSF14, SAMD5, COL2A1, NXPH4, ALDH1A3, DMTN, MAFB, HAS1, NTN1, MIR4645, CDKN2B-AS1, BEAN1, MEIS1, KCNA1, NFATC1, DMRTA2, LOC63930, NRG1, FOXC1, C1QL4, WNT10B, PPP1R14C,
CBLN1, ESAM, TBXA2R, EVX1, INSRR, PRDM12, MIR1913, C3orf70, SHISA7, SP5, VSX2, MIR4740, PHOX2B, MIR3131, RASL10A, TRADD, TFAP2B, NOG, POU4F2, CBLN4, ULBP1, FLJ45079, LAMP5, GSC, GAB4,
FRG1BP, SH3RF3, UNCX, LOC643923, HAND2-AS1, OTX2-AS1, LOC100288778, ABTB3, PTF1A, ASXL3, PDE4B, VSX1, TBX5, HAND1, SIX3, ASGR2, PRDM13, SLC6A1, FRMPD1, SLC24A4, SLIT2, ZFHX4, HPVC1, SATB2, PAX6-AS1,
C3orf80, FMN2, SPAG6, ULBP2, SCN4B, MTRNR2L1, COL15A1, SYNM, ARX, SOX17, SLC30A2, PAX8, NOTUM, DLL1, LOC653486, CSF2RA, IRGM, GLIS3, EFCC1, MADCAM1, HOXD1, CLIP4, MIR615, YAF2, DSCAML1,
BMP4, FOXC2, FEV, IRX5, DOK6, EBF4, SLC10A4, CSMD1, EVX2, MT1A, TFAP2E, KIF26B, FOXL2, BARHL1, CBX4, FZD10, SGPP2, OCA2, TBC1D3, HOXA11, PDZRN4, OTOP1, RGCC, MIR129-2, ROCK1P1,
LINC02381, DGKG, EBF3, GATA2, TNFSF9, TAC1, CEBPA, HBM, SPHK1, PAX7, ADCYAP1, SCGB1C1, C1orf53, KIRREL3, NR4A3, MCOLN2, TBC1D30, FOXB2, GRP, PDX1, EMX2OS, ZIC1, CLEC14A, SLFN11, LRATD1,
LINC00261, KISS1, TMEM255B, SIDT1, GALNT18, WNT7A, LOC284395, GFI1, DUOXA1, FAM43B, MIR9-3, BHLHE23, PRDM6, MIR3177, FIGLA, TCP10L3, PAX5, MIR4273, SHISAL2A, LOC153684, C2CD2, FLNC, LOC100240735, HOXC12, CITED1,
GABBR2, MIR10A, DUOX1, TBX18, HAND2, NKX6-2, SLC45A2, LTBP2, TBX15, ARID3C, LMX1A, WNT6, UBE2QL1, MIR375, BARHL2, HOXD12, EFNA1, TAS1R2, HOXA5, FAM163A, WNT1, MT1G, TFAP2D, TFAP2A, LOC645166,
RAX, ZNF263, FBXL8, PITX1, EBF2, APOC4-APOC2, FRG2C, ZBTB16, MDS2, PLPPR2, MYOD1, SHE, LINC00092, DMRT1, LRRK1, DLL4, ANKRD27, GRM8, KCNK9, NKX3-2, MIR3663, NHS, LOC283731, NELL1, DLEU2,
MAMLD1, TLX3, TMEM233, NEUROG2, LGI3, HOXA2, FOXD4L1, DLX4, DLX3, SHISA8, GALNT9, TDRD10, PRRX1, OR2T1, SHOX2, FSD1, PAX9, BNC1, TLX2, MT1M, MIR196A1, TAL1, CCNA1, FLJ36000, SLC6A7,
CALN1, HOXD3, MIR4461, TBX4, FLJ12825, COXFA4L2, NR2F1, MIR3185, ACTA1, LMX1B, GREM1, GBX1, EPAS1, HOXC4, SORCS3, HOXA3, NRN1, GDF7, PDE10A, IGF2-AS, PTPN3, SOX7, ECEL1, TAS1R3, TBX2,
ECEL1P2, DDN, DPY19L2P4, TRIM36, VAX2, POU3F3, LRP2, FAM162B, PCDH17, FOXF1, HOXA4, SHISA3, HOXD11, CD300A
